Disease: Lewy Body Disease
Species: Homo sapiens
Database: DisGeNET, all sources
UMLS: C0752347
Class: Disease or Syndrome

Score 0.3 or more (22):
SNCA, SNCB, GBA1, TH, GFAP, NGF, EDN1, ENO2, IGF2, SOD2, AGER, AIF1, IGF1R, IGF2R, INS, INSR, MAG, MAP2, NTRK1, NTRK2, BECN1, PPARGC1A

Score 0.1 to 0.3 (13):
APOE, ASH1L, BCHE, CSF2, LAMC2, MAPT, PSEN1, SLC6A3, BCL7C, TARDBP, LRRK2, MIR4519, MIR762HG

Score below 0.1, mostly text-mined (220):
CIT, APP, CYP2D6, SNCG, SMUG1, GBA1LP, MCIDAS, ACHE, BDNF, CHI3L1, CTSD, GRN, IMPA1, NOS3, PRNP, TPO, BRAP, SNCAIP, LRP10, SERPINA3, CALB1, SCARB2, CYP2D7, ACE, EIF4G1,
FYN, GRM5, HSPA4, IGF1, NEFL, NOS2, PRKN, KLK6, PSMB8, SPP1, PLA2G6, TSHZ1, TOMM40, SYNM, REM1, NUB1, PINK1, ZFPM1, C9orf72, A2M, GRK2, AFM, ANK1, BIRC5, AQP1,
AQP4, ASAH1, BCL2, BCL2L1, BMI1, BRCA2, TSPO, CAMK2A, CAPN1, CASP2, CASP3, CHRNA4, CLU, COMT, CSF1R, CST3, CTSB, CYP2B6, DBH, DCX, DLD, DLG4, DNMT1, DRD1, DRD2,
DYRK1A, ECE1, EEF1A1, EEF1B2P2, ELF3, ELK1, EPHX2, F11, FABP3, FANCD2, FGFR3, FKBP1A, FKBP1AP1, FKBP1AP2, FKBP1AP3, FKBP1AP4, FOXO1, FUS, SFN, GRK5, GSN, GTF2H1, HSP90AA1, IGFALS, IL6,
INSRR, ITGB2, LAD1, LAMP2, LGALS3, MAOB, MAP1A, AFF1, MMP9, MSMB, MT-CO2, NOS1, NOTCH3, NRGN, NR4A2, PDHA1, PECAM1, SERPINA1, SERPINB6, PIK3R2, PLCG2, PRD, PSPN, PRSS2, MASP1,
PSEN2, PSPH, PTGS2, REG1A, REST, RPS27A, S100B, SGTA, SLC1A2, SLC6A2, SLC6A4, SOD1, SP1, STXBP3, TF, TFAM, TGFB2, TNF, TSC2, UBB, UBC, UCHL1, UCHL3, VCAM1, VEGFA,
VGF, VSNL1, TFEB, AKR7A2, SUCLA2, SQSTM1, PPIG, GDF15, ECE2, RIDA, DLEU1, ATG7, KHDRBS1, OGA, PLK2, ALDH1L1, SUGT1, TPPP, CHP1, PARK7, ECD, SYNPO, LMTK2, RPH3A, SMG1,
DNAJC13, ZFPM2, KCNH4, BACE1, NUP62, TPSG1, CHMP2B, CHORDC1, GPR78, BHLHE22, HTRA2, TMEM230, RMC1, GAL, CHCHD2, DCTN4, ABI3, VPS13C, LAPTM4B, MYO5C, SLC17A7, TIGAR, NEUROD6, MOAP1, NBEAL1,
MUL1, MINDY4, CHRFAM7A, TRIM9, RAB39B, KCNH8, BPIFA2, SESN3, CBLL2, PTCRA, PHYHD1, NANOS3, MIR21, MIR34B, MIR133B, MIR451A, AD12, MTCO2P12, LOC107987479, EEF1AKMT4-ECE2
